Organism: Xenopus tropicalis
Source: Gene Ontology annotations
Aspect: molecular function
Evidence codes: IBA biological aspect of ancestor; IEA electronic annotation

Genes annotated directly (3):
- agk: enables, IEA; IBA
- cerk: enables, IBA
- cerkl2: enables, IBA

GO term: ceramide kinase activity
Catalysis of the reaction: an N-acylsphing-4-enine + ATP = ADP + an N-acylsphing-4-enine 1-phosphate + H+.
Identifier: GO:0001729
Parent terms: is a lipid kinase activity
